CD8+ T cell, Epithelium
Homo sapiens, CellMarker 2.0

Cell Ontology: CL:0000625
Papers: ScRNA-seq revealed the kinetic of nasopharyngeal immune responses in asymptomatic COVID-19 carriers. Cell discovery 2021 (PMID 34315869)
Tissue: Epithelium
Condition: normal

Marker genes (6):
- CXCR6 (C-X-C motif chemokine receptor 6): experiment (PMID 34315869)
- GNLY (granulysin): experiment (PMID 34315869)
- GZMB (granzyme B): experiment (PMID 34315869)
- ITGA1 (integrin subunit alpha 1): experiment (PMID 34315869)
- ITGAE (integrin subunit alpha E): experiment (PMID 34315869)
- PRF1 (perforin 1): experiment (PMID 34315869)
